microRNA set: arginase activity (GO:0004053)
Species: Mus musculus
Database: miEAA, GO Annotations indirect mature

microRNAs (6):
mmu-miR-210-3p, mmu-miR-29b-1-5p, mmu-miR-33-3p, mmu-miR-382-3p, mmu-miR-669b-5p, mmu-miR-676-3p
